kinase inhibitor 2 [PMID: 30199702]
Homo sapiens, Probes & Drugs

Targets (17):
- DYRK3 (dual specificity tyrosine phosphorylation regulated kinase 3): inhibitor; biochemical pActivity 6.42
- GSK3-BETA: biochemical pActivity 6.5
- CCNA2 (cyclin A2): biochemical pActivity 7.17
- CDK1 (cyclin dependent kinase 1): inhibitor; biochemical pActivity 7.15
- DYRK1B (dual specificity tyrosine phosphorylation regulated kinase 1B): biochemical pActivity 6.96
- CDK9 (cyclin dependent kinase 9): inhibitor; biochemical pActivity 7.31
- CDK5R1 (cyclin dependent kinase 5 regulatory subunit 1): biochemical pActivity 7.3
- CLK3 (CDC like kinase 3): biochemical pActivity 8.54
- GSK3A (glycogen synthase kinase 3 alpha): biochemical pActivity 6.5
- DYRK1A (dual specificity tyrosine phosphorylation regulated kinase 1A): biochemical pActivity 6.92
- CDK5 (cyclin dependent kinase 5): biochemical pActivity 7.3
- CLK4 (CDC like kinase 4): inhibitor; biochemical pActivity 7.05
- DYRK2 (dual specificity tyrosine phosphorylation regulated kinase 2): biochemical pActivity 6.92
- CCNT1 (cyclin T1): cellular pActivity 7.31
- CLK1 (CDC like kinase 1): biochemical pActivity 7.0
- CDK2 (cyclin dependent kinase 2): biochemical pActivity 7.17
- CLK2 (CDC like kinase 2): biochemical pActivity 6.89
